TRIM22 (tripartite motif containing 22) (part 3 of 3)
Homo sapiens, TFLink, small- and large-scale evidence

Targets, continued:
MCFD2 ASPHD2 TARBP1 MBTD1 TMEM170B PAPLN ZFP64 KLC4 LDHA PCGF6 H2BC3 PPIP5K2 IL2RB HACD2 PAK1IP1 CD86 RTP5 CXXC4 DHX8 PPFIBP2 NKD1 CEP95 CTDSPL2 CEP120 WNT10A
RRP1B ZNF616 PRDM2 APBB1IP PPM1H ILDR1 SEMA3C SEC23IP SOCS1 BCL2L11 ZNF461 FUCA1 PALD1 ZNF606 RGS9 PHF5A SPOUT1 DGKA ZBTB21 TMEM231 PITPNA SCAP PDE8A UBXN4 GPT2
TGIF2-RAB5IF PEAK1 MSMP ESR1 SLC26A6 CIDEB DPYSL5 PARD3 LEMD3 MAML1 ATP6AP1L CDK13 CYB5D1 PDZD8 CD46 PRRT3 YWHAG SREK1 PHB1 DYNC2I2 LCOR THAP2 NEDD8 ZBTB4 YTHDF3
COQ5 PSME2 AKR7A2 STARD3NL SPATA17 LRRC57 OSTF1 INTS8 ARHGEF7 CGGBP1 MATR3 SEMA4B ECHDC1 TMEM186 IKBKE IGLV1-36 CHMP4A UCHL3 B3GALT4 KAT14 KDM5C ERG28 DONSON PUM1 CDK2
SDF2L1 ZC3H7B DET1 AMPD3 EIF4B NUFIP1 GLUD1 GAS2L1 CFAP418 MPZL2 TAF2 TIPRL ARF6 SMG7 ECI1 SLC27A4 ZNF428 FMC1 HOXB3 SEMA4D DAPK2 HLTF CBX7 TIMM17A PARD6A
NADSYN1 PSG6 ATP5MG DCAF11 INO80B-WBP1 KPNA1 ZNF721 NDUFS7 TTC13 IDNK ITPRIP EIF3B ARL2-SNX15 PRMT2IP ZMYM5 GCLM ZNF114 BIRC7 UBAP2L TRGV3 ZNF219 TTYH2 NIBAN1 ATP5MC2 RBM26
SMG1 WDR44 PABPC4 FANCG TRAF3 GLIPR1L2 BARHL1 PDE12 MAP2K1 ACTB HMGN4 NFU1 DDX5 PCM1 ASF1B FRG1 CHCHD2 C20orf204 IKBIP GBX1 KHDC4 PCED1B OSR2 MR1 TICAM2
LIMK2 INPP4A NUP85 RADIL MAP2K7 MEX3B MARCHF8 EPOP BBC3 FBXL14 GATB SEC13 PPP1R7 HOXC6 ZNF140 NDRG3 ZNF789 COL19A1 TASOR2 NIM1K DCTN4 LRRC58 RASD1 RP9 EID2
RSF1 ITIH5 SLC23A1 AKAP19 PCNX3 MMP11 SEC23B SPECC1 JUND TMOD3 MROH5 RIC8B FGFRL1 SEL1L3 GPR148 POGLUT2 RNF2 AKR1C2 MRPL21 THOC2 JMJD6 TAFAZZIN ATP8A1 SLTM RGS6
ZZZ3 GIPC1 GSAP PACS1 LNPK RPS28 C2orf69 ZNF491 PPP1R2 SKI IL12RB1 HVCN1 PMVK SMAD2 PAICS NT5C1A RMC1 LSM11 SPATA20 RCC1 VDAC2 EZH1 DEXI COXFA4L3 STK32B
DEDD IPO11 DHDDS SFTA2 ABCD4 MYLK PPP1R13B CATSPERG ATG3 TSR1 TRAV18 AVPI1 ANKRD23 XXYLT1 CLEC2D SPMIP4 ITGA10 EIF3A PSMB10 FAM174B RNF13 CTCF DUSP11 POU2F2 TAF10
MBOAT7 ENY2 ATF4 SAMD10 RNF169 SETD1A CIRSR HOXA13 ABCD3 HUWE1 FIBCD1 STMN3 SZRD1 CCDC117 FAF1 SYNGAP1 CCDC142 VAV1 LIMS1 B3GALT6 DNAJC10 S100A14 ANKRD39 LRRC37A3 RABL6
FGR LIMCH1 PPP1R18 DBT ATL1 TMEM130 SEPTIN5 ING5 SCARB1 AMACR TIMM9 PIM1 F12 UBE2E3 SLC16A14 AAR2 CHURC1 PLCL2 GLI4 ZNF473 GRAP2 DDX39B ZNF549 ESR2 PLAA
TBC1D10B STX8 FUCA2 EMC10 SLC25A4 TK1 SAGE1 PREB RAPGEF2 ZNF329 MRPS14 SLC35B3 ERP29 NDRG4 ENO1 CASP4 DZANK1 DHCR7 RAPGEF3 TAF1B MYL12A CSF3 KYAT1 IGFBP3 ZMYND12
NAGLU FXR1 MRPL19 COMMD6 RFFL GEMIN8 P4HB UNC50 ZNF2 MIMS1 UBR4 SLC25A51 ANKRD62 SAMD11 AEBP2 SNRPD3 NKG7 AIDA DGLUCY YBX3 MRPS30 SH3BGR SAMM50 FAS H4C1
CAPRIN1 KLHL32 USP48 ZNF570 ANK2 COG3 TRIM26 RNF126 TRMT112 SNX5 FAM20B BBS5 NFX1 VWC2 DENND1C MED10 CANX CEP76 ATAD2B UQCRC2 TRAV8-2 LENG1 PAK1 XRCC6 CSGALNACT1
DAZAP1 CCDC196 CBR4 B3GLCT TUBB8 CNTFR METTL13 CXCR6 CBLN3 BRD2 NOTCH1 RPS16 NDUFS3 FAR1 ZNF563 GABRA6 NT5E FXYD2 BRK1 RRP1 SLC27A5 CASKIN2 ESPN PI4K2B DCAF6
SEPHS1 EIF1AD CALM3 RPL36A-HNRNPH2 QRICH1 ETNK1 SESN3 SPATA24 FAM187A SMPD1 DOHH ELAPOR1 ZNF324B S100A11 ERBIN HSP90B1 ABCB10 TGIF1 FAR2 EXTL3 GNAS TMEM223 INSR ATP5MJ YAF2
WARS2 FBXO31 ERP44 PIM3 RTRAF CERT1 SOAT1 ZMYM4 SAP30L YBX2 GTF3C2 RIN3 FZR1 IRF2BPL CAPS2 PAK6 HID1 PPP2R5B FBXO33 SFT2D3 PLAAT1 ELOVL5 DDX46 EXT2 USP36
PTCH1 JMJD1C C14orf119 TIMM21 NAPSA HDAC11 FAM234A GLB1L RALBP1 ZNF527 RPL7L1 USP21 ANG RFC1 URB2 DICER1 CAMLG CAD STN1 TRIM35 COG1 CCDC24 EME2 RBMX HMGN3
ZNF451 MECR VPS36 KCTD14 FLVCR2 SFN TNIP1 EHMT1 YY1 WDR4 PDCD7 MLLT1 DYNC1I2 MRPS12 PEX13 ATG9A TTC39A CFAP65 MVB12A SEC16B TADA3 NEMP1 LCLAT1 HYCC2 RAB3IP
EIF2AK3 SNRPB2 CACTIN FRS2 IGFL4 ZBED8L ANKRD11 RUVBL2 BTK EEF1A1 C5 IDUA KIFC2 SURF4 ZNF331 FGD2 GADL1 ZC3H15 FAM193B AHCY SMG6 RFX1 PANX1 MRPL42 SAPCD2
ESS2 TACSTD2 TRAJ50 SH2D3A SLC1A1 PLEKHA2 PTP4A2 MPG CALM1 MDM2 L3MBTL2 DAO THEM4 TTC39B NDUFAF7 FZD1 LARS1 LDB1 MGMT APOLD1 CHST12 SLC4A5 MNAT1 RPS15 N4BP2L1
BRD1 LSM3 NRG2 PRAME ACBD3 APPL2 ELF3 RABEPK ZNRF2 SLC15A3 CUL5 POPDC2 HS2ST1 IBA57 PITPNB ARHGAP4 CFAP99 TMPO EIF3J TRIM8 BAG4 SH3BGRL3 PLCG1 IFT38 SLC30A7
MOB1A SLC35H1 HIVEP1 GEMIN6 SLC16A9 PAH SLC43A1 CPSF4 FAM120A MTUS1 PI4K2A LRRTM3 STK26 SLC60A2 CD226 SLC39A11 POLR3A TEX55 MYO9B HCN3 AP1G2 OGG1 BBX ZNF503 PTPA
PTGES3 BRD8 ADPGK FNDC3A CDHR2 FERMT3 DTNA ZFYVE27 POU3F1 DERA RSBN1L CHMP3 NBAS GALT LAS1L HGSNAT ORMDL3 HMCES WBP1 MED15 SNX18 RAD54L2 MAK PSMC5 BLTP3B
MINDY1 TBPL1 PALMD RAB40C CCNA2 NPR1 GNPTG SFXN4 HSD17B11 MLLT11 PRPF38A SETD9 LILRB1 MAPK3 UPK2 EMD KLLN SLC25A37 ZNF786 CACNA1H COX14 GPS1 MSANTD2 ZNF710 RPL36A
DNAJC4 SUN2 TDRD10 PPM1F AFG2A RANGAP1 SPRED1 RPS27 EXOSC4 PIERCE1 TRMT2B RAB5C LMBRD2 HRAS SLC22A4 LARP7 FNDC8 PSG4 SLMAP IRAK3 COX8A RGMB YIF1A SERP1 CLSPN
SLC35G1 CYP4A11 ATP5F1D DDX19B NPHS1 STUB1 SHISA5 SORL1 REV1 HAO2 IFI35 LANCL2 UFC1 PRDX2 CAPN12 EIF2AK4 REX1BD CATSPERD DRG2 ZNF121 PAGR1 AMMECR1L FRAS1 B2M OSGEP
PABPN1 VWA5B2 JOSD1 CES5A CNTN2 GOLPH3 SDCBP2 ITGAL RHOV BBLN CFAP58 TRAV2 MALL CAP1 ZFP91-CNTF PPFIA4 TNNC1 IGF2R SETD2 FGF9 BEND3 CCDC51 PRKCB DTNBP1 SMIM8
ZNF865 PLA2G4B ATG7 IAH1 PARP1 CFAP20 SLC29A3 YJU2B RTN4RL1 CTDSPL BBIP1 ATG101 EIF4G1 ATP11A FOXK2 TTPAL YBEY AUTS2 LRP12 BRPF3 AHCYL2 CIRBP BCL11B USP9X CXXC1
ZBTB25 CELA3B RGS9BP SLC39A13 DHRS13 SNAPC2 EXO5 SUPT7L GSK3B GLIPR1L1 ACY3 PPOX SLC39A3 SLC25A6 RBM38 WDR54 SGCB TXLNG CACFD1 TXNL4A OSGEPL1 GATAD2B TLR6 PLXDC1 EFNA1
AGAP3 EXOC7 ANKRD10 POMP CALCB DBF4 PMFBP1 CZIB CLDN23 ZNF687 CFLAR SHLD1 MRPS35 BOLL ZNF184 TBC1D7 ZNF71 POP1 EIF4H C4orf33 ZNF227 CCT5 SLC35E4 LACTB LRSAM1
GOLGA7 RPUSD2 FBXO4 TAS2R14 EGR4 NAA16 NHLRC1 CDC45 GLB1 PSMB3 MINDY2 LRRC23 XPO5 SEC61A2 ZNF274 JKAMP CLCN6 ABHD11 DRC10 FANCE TPP1 EARS2 SYNM STAP1 TTI2
PIK3R5 SLC9B1 ZNF530 NME2 CFAP298-TCP10L CACUL1 CLTA HSP90AB1 FGF7 AASDHPPT GCHFR GRPEL2 SAT1 COA3 DALRD3 RRAGD DDX20 THAP5 NIT2 CDCA2 RMDN1 URB1 DENR ANKRD33B CCP110
TCP11L1 HELQ MED28 CCNF INAVA USP1 INO80D HEXA JUN GATD1 SLC25A19 NDUFA9 SMTN IFT56 ZCCHC7 PRKRA FZD9 PARP15 COMMD8 ACO1 PRDM9 VPS72 MED20 RASL11A GRAMD2A
MADCAM1 PEX7 DHX57 METTL25B HAS3 EXOC1 RMDN3 NTRK2 DGKQ LCMT2 MCTP1 CARINH NUDT15 CDKN2A RPA1 SLC4A7 UCP2 CEP63 ANXA5 IL6R KARS1 FUS SUPT16H S100A1 AMIGO1
PRR7 GLRX3 TSLIG3A STK36 TRAJ48 MIGA2 ZMYM6 SFXN2 ACAP2 UBTD1 PRPF18 DIPK2A NCBP1 CDH24 SCLY KCNK6 CALB2 PFKFB3 PRORP IL34 BLNK DIAPH2 ARAF PAIP2B MRPL3
ZNF511 HSPA1A MTRES1 CARD6 INPP5F CENPT DUSP10 GPI APOBEC3D CCL22 YWHAZ TIMM29 VASP RLF YIPF2 AGPAT2 CTDP1 ZNF322 PLA2G12A TIGD1 SLC38A12 SNW1 DPY19L1 TULP3 LEMD2
IL5RA KLRK1 GTF2H1 STARD7 UST GLS AARS1 STK17B HTR1A CWC27 NKIRAS2 CYB561 PUS10 PHKG2 RAP2C RPS27L SLC17A9 SOCS2 WSCD1 COMMD3 C5orf47 CCAR2 ZNF235 CES3 TENT5A
NBEAL2 ALAS1 CXorf66 RNF31 SUOX TRAJ7 TWF1 CHAF1A C19orf48P PLEKHA8 RO60 TRAJ11 PROB1 GMPR MYL4 GOLGA3 PECAM1 CHST10 ARID4B NPEPL1 LRP11 TATDN1 BKGD FMO4 TRUB2
TTLL11 AFAP1 FYN ZNF830 RAD51C TMTC2 KIFBP PRKAG2 TMTC3 TRIM47 SLC9D1 TMC5 CCR8 KCTD19 APBA1 PIGO SPG7 COPS7A NOP2 DDX54 MUTYH AMN1 RBBP5 BYSL FCHO2
LMCD1 NUP42 MLX KCNAB2 AVEN PIMREG LRCH1 L3MBTL1 UBE2A ATM TFRC HSPA9 CDC42EP4 BUD31 BRD4 SIX5 CGRRF1 TLE5 SLC4A1AP HPDL SCAND1 UROD PIK3R6 MRPL15 HPS3
NEDD4 EFHB NPHP4 ADNP2 ZNF580 IFI27L1 ABR PSMB1 ID3 TUBE1 XRN2 SRP19 UGP2 TRPV2 PAN2 APOL2 SS18L1 FDX1 SIRT3 LARGE1 ORAI2 DNAJC13 NUDT2 CPNE8 PEX39
ATG9B IER5 NFE2L3 CHURC1-FNTB ARHGAP11B HMSD CPLX1 VIM CNTNAP2 TRAFD1 DIMT1 TFPT MPV17L2 NPRL2 FAM174C ITGA9 MON1B IFT46 MISO1 N4BP2L2 YKT6 TIPE2 CPEB3 IFI16 PLEKHA1
TLN2 BTF3 FOXRED2 CHD1L ACTL6A HIPK3 PTBP1 FGF18 ARHGAP31 NR2F1 COMMD9 CST9 LEFTY1 PROSER1 RHOH GLRA3 FBXL13 SMAD4 RFC5 HOMEZ ZNF33B OGT RECQL4 CALU MYC
KIFC3 NMB DTX3L ACOT13 LRRC34 MIER1 RNF130 CCDC93 TEKT4 RBFA DSCAML1 RAD51D BCR TBC1D32 OSBP2 PIR SLC25A14 GRHL1 ZSCAN20 TMEM230 CREB3L3 KDM2B SYPL1 MARCHF5 TJP3
BRCA1 NRP1 DHX34 KHDC1 CREBL2 NEDD4L NFATC3 DCPS TRBJ2-3 NOM1 PURB EMC1 ANAPC5 ELK4 PDAP1 SLC20A1 MTX2 INKA1 LUC7L3 TBXAS1 MAD2L1BP PHYH SLC75A1 ZNF146 RHOG
APOL6 DACT3 B3GNT7 CYB5D2 MAST1 KMO MTDH NGRN IBTK SRSF6 RPP14 ZKSCAN3 ZNF649 UBA3 CCDC144A ABCA4 GUF1 PMS1 GALNT10 ZAR1L ZNF547 CEP57 KLHDC8B RESF1 MAPK10
CYRIB GNGT2 TRAPPC10 SGO2 LRIG1 VTI1A RPL26 NDUFS1 RNF150 MANBA TEX10 INCENP SLC35B2 PDGFA TRMT13 ZFP91 UBC RBM28 QTGAL HSPA13 TRAV9-2 RDH14 COMTD1 ZSCAN16 LGR6
ABCA5 ACP1 AKAP9 TENM4 KCTD10 RNF19B SELENOO NSUN7 EPHA1 RGS10 DARS2 DENND6B KCND1 CDC73 ENKD1 PEX11B TBC1D17 PRDM10 RCAN1 HMGB2 PEF1 ZNF740 ADH5 TRAJ42 TIMM10
EIF2AK1 SAMD9 MBOAT2 SPESP1 MXD4 CSMD3 CELF1 TNNC2 MGST2 ACSL4 OSBPL7 CWC25 DCLRE1C GCSAM ZNF788P ADGRB1 KEAP1 SDSL CPS1 DMPK CRIP1 CPD PUDP TPP2 TMEM177
CCDC134 FAM3C VILL CFAP97D1 SLC43A2 TFDP1 PDHX IGSF9 UBA1 KCNB1 FZD7 DEPDC1B MIER2 RGS4 SGMS1 ISLR2 ELP2 CHORDC1 PMPCB RAD50 NOD2 TMEM65 CREM BMP2 ZNF691
FIG4 USF2 ZNF628 CHM RBM18 DDRGK1 METRNL UTP6 IER5L FKBP11 BCAT1 CASP3 PLA1A NXN SNRPD2 ANLN STARD4 RRS1 PHAX YLPM1 LSG1 TLE3 ZNF576 SELENOH CSNK1A1
LINGO1 NPW CHRNA7 ANXA6 CGB1 FXYD6 DIDO1 ANAPC15 GRAMD1B DENND6A PRELID1 IQSEC1 OTOA CSNK2A1 MED24 ANXA11 ERLN SLC25A23 ZNF391 COMMD2 SDCCAG8 FBXO16 SLFN11 FHIP1A DNTTIP1
MIDN DNAH10 RUBCNL SEMA4A SDE2 STAU2 STPG1 NFATC1 CYTH3 JMJD4 LXN TIGIT H2BC14 HIGD2B DPH6 OXLD1 CCDC184 TMEM115 ARCN1 APBB2 PIBF1 PIP5K1A PRRT1 DNAAF9 FUBP1
VWCE ZDHHC14 ADAM17 PLEKHO1 DSN1 TOR4A IRF9 PGBD3 PPP1R12A EMG1 TMEM108 RERGL TNFAIP8 KIAA0319L CNOT4 TMEM11 ZNF568 PSMC1 RPL23 PSMB5 CRLF1 MDP1 SHOC2 POLR2J TOMM20L
SERPINA1 RIPK4 EFHC1 CCDC86 MRPL22 SP2 MED11 MRPL4 EXPH5 RGS12 EFNA4 CDKN3 P2RX5 MLLT6 ZNF287 DHX33 PDRG1 ABCF1 FOXO3 DNAJC25 SEC31B RPL39 RNF168 FOXA3 LMBRD1
POLR3H CDK17 ZFP69 TMEM165 LPCAT3 PSME3 UBA6 TMBIM4 EID2B CTU2 CEP78 TAF1C SRI HOOK3 RIOX2 CKAP2 SYTL1 HOXA5 PTPN3 TCEAL1 SLC14A1 LRRC24 RNASET2 PPP2R2A HEBP2
PXK RHCE FYRD1 PLAAT4 PDCD6IP ME1 EXOSC7 OXTR MRTFA CNOT12 TTC7A CHKA P4HA1 ZNF594 ARL5B NFKB2 EXT1 PAX5 DDX51 ANKRD46 SAMD4B RBM48 RGL3 UQCC1 TSR2
ZBTB33 CD72 TET2 HSD3B7 WBP2 PRUNE1 MCOLN1 RFC2 TUT7 TSHR NDUFAF5 HOXC10 NEDD9 CNR1 OSCP1 BHLHE23 NIBAN3 ZNF20 SLC66A3 PLCXD1 IPMK DYRK3 ZNF644 ARFGEF2 ARHGAP9
GDA ZNF586 AP5Z1 CMTR1 FGFR1 POLE4 MEF2B CLYBL FAM53A SLAMF8 VAPA PRDM4 HMGN1 SEZ6L2 PGLYRP2 TXNL1 KIF14 CDKL5 ARHGAP45 PSMD6 JUNB SREK1IP1 ST8SIA4 SLC10A7 HTR7
SFXN3 PRMT3 GINM1 PGAM1 DUSP12 ICE2 ITGA4 LPCAT4 SNRNP25 DNAJC11 ODC1 ABHD13 SLC61A1 IGLV3-32 CD37 EIF3M TMEM168 EIF5B FAM107B RRM2B PPWD1 KDM4B LSS PCDH10 C2orf15
RDH10 ERRFI1 MRPS28 TTC22 SRP14 CISH PLBD2 GLT8D1 GAREM1 EMC8 ILK CLCC1 SPNS1 NOTCH2NLA UQCRH CCDC171 TCP11L2 TGFBR1 PSMB7 CCNT2 RASSF8 ZDHHC18 CBX6 ZIC4 ABHD14A
NAPB PLAC1 HTATIP2 ZSCAN21 SPART MINDY3 CUTA AIP MTF1 GUCY1B1 BPHL FXYD5 ZNF79 ANKRD12 GALK2 HSPBP1 THUMPD3 ALDH3B2 LIG4 NSG2 ZNF668 MPRIP RENBP NTRK1 SFMBT2
CCDC43 RIPOR2 ARRB2 CCDC88C RPRD1B CNOT6 EGR1 PDCL RNF6 COG8 ZNF711 NEK2 NAGK SENP3 OLFM2 POFUT3 COX16 SRXN1 NDUFB4 UFSP2 ABCC10 TRIM4 CREB1 PLEKHG5 INAFM1
ZC3H14 LZTFL1 SIRAL1 RBM42 TRAV8-6 CBFA2T3 CIAO1 C8orf44 DDX27 DNAH14 RPL35A TRAJ33 RPTOR ILF2 CDC37 MUC3A TOP2A SREBF2 CHRNA1 FNBP1 DNMT3B CCNB2 MAP1LC3B MRTFB TTI1
FAM216A SPRED2 KLHL6 RBSN KLF16 GEMIN2 WDR27 PIH1D2 TRMT5 PPA2 IMMP2L ZNF581 QARS1 GDE1 HSPB1 DELE1 MON2 GJA3 ATG2A TTC16 RNF207 RAB8A HCFC1R1 PBK MEI1
TOR1B PPP5C CFAP91 MREG RPLP0 KIF1B PRKAR1A STRIP2 NUP133 DCAF17 KHK MTHFD2L EME1 IDI1 HIRA ERMARD CFAP251 SLC2A4 ABCB7 SPAG1 METTL8 LRRC74B C15orf62 MATCAP1 SLC2A5
TCF7 ZNF26 TEX14 G3BP2 ELOVL1 TARS2 ZNF782 RWDD1 RAD54L NBPF19 CYP39A1 TMEM45A MCM10 ADPRM PRICKLE1 FAM111A KLF6 TTC21A DHX38 ZNF417 BEND6 ZNF410 MYLIP SOX18 MED18
IGHV7-81 NAB2 PRSS51 YOD1 C21orf91 PCDHAC1 NPLOC4 IL15 IGDCC4 TRAV6 WDR25 TDRD3 APP DCP1A FAAH2 AFG3L2 ERMP1 MZT2A PTPRE SESN1 CLCN5 CYB561A3 CEP135 IFT80 NUP210
RNF220 CA11 F13A1 TCEANC CCDC116 LIPA SF3B3 BCL2L1 R3HDM2 NUP88 GTSE1 ARID3B QRSL1 DNASE2 VPS29 PEX3 CSH2 GFRA2 POLE2 BBS4 BPNT1 PPIL3 CD2AP FBXO30 UBFD1
ARSK PATL1 F8 ZFR COQ2 PFKFB1 BRCA2 TBC1D14 HROB ZNF555 SLC25A32 H2AC6 ITPRIPL1 SNAP91 CCDC85B MAN2A2 NUBP2 KIF16B GID8 RHPN1 RPS4X EBI3 PIDD1 NKIRAS1 METTL16
ZNF75A SRD5A1 AQP7 GFER IGHV1-24 ITFG1 CFL2 IRAG2 AFF4 TMEM127 YJU2 ZNF213 MAPKAP1 REEP5 CCER1 MTBP PDLIM1 REV3L RNF11 PHC1 HUS1 PLPBP INCA1 PTGR3 CAMKMT
POU6F1 NEK1 H1-2 SLC25A40 ANKS6 PWWP2A ATP2C1 MGAT4B GLOD5 QDPR NKAP CACNA1S SLC66A2 CC2D1B RSRP1 LNX2 DEDD2 TBC1D4 ZBTB38 GH1 SVIL SEPTIN8 PEBP4 LCA5L CTNNB1
RBM15 WDR74 SLAIN2 FMNL2 CCDC12 PHF13 MAP4 JSRP1 CHKB-CPT1B RHEX NBEAL1 TMEM267 RCVRN MAPK7 IGHV3-23 RPS26 SDK1 IER2 CHRM1 CACYBP LUC7L2 ARRDC3 ATF7 TTC24 RPL10A
BLOC1S3 G6PC3 TMUB1 ATP6V1G2-DDX39B ALCAM DLST CNOT10 TFB2M ATAD5 ARAP2 RPS19BP1 RIOK2 ALPL DTL CCDC66 GAS2L3 UFD1 TOMM70 TNFRSF18 EML6 MX2 PNMA1 CPNE1 COL17A1 EIF2B5
MAPK8IP3 SLFN13 SLK FBXO3 YPEL2 POLR2H AHNAK PRPF40A C3orf49 COPZ2 ELAVL1 IL23A HSPH1 GLI1 SCGB2B2 SLC5A3 ARHGEF37 DNAL1 TPM1 RPSA AHCYL1 TMEM95 RAB8B RNF135 DPAGT1
ANKRD36B PTGES2 CEP250 CFAP69 POU2AF3 SLC25A30 STAMBP RELB SLC25A20 METAP1 C1orf74 MCPH1 SPTLC1 CCDC57 TMEM51 TPM4 PTK6 POLE3 CENPE MCM7 AGO2 PUS7L COQ4 LMO7DN ARSG
ZNF335 PSPH EMC9 NDUFS6 TLR1 GMPPB LITAFD TENT4B MTF2 MTX3 ANKRD24 KCNIP2 LST1 IL19 MEGF9 SPIB ELMOD3 GPR176 GINS1 SERAC1 SUGP1 BRD7 PINX1 LDAF1 SAXO1
SMARCAD1 TLR5 EIF4E3 MFAP3 CDK11A EXOC3 MDN1 CDADC1 PDCD2 TXNDC12 PGM2 UBALD1 ALG9 UNK SEPTIN4 TMEM50B MKKS KIAA1671 CDC26 UBXN2B PBX1 UBE2V1 ZNF526 DTYMK ZNF630
XPO6 PHACTR4 YWHAE HSD17B14 GIGYF2 LTA4H RINT1 IL4R LRRC28 KRT8 C11orf97 FBXO5 PET117 SRM EPHA10 ATP6V0A1 SLC19A2 KCNJ10 COQ6 FKBP4 GATA3 ZNF787 ZNF655 PIGC DMTF1
ATAD3A CDK18 LAX1 FAM228B SRSF10 SUDS3 SUCO COMT KRTAP5-5 CAPN10 BAP1 MTERF1 CSTF2 H2BC9 TGFBR3 ARHGEF2 TRIM33 PPP2R5E MAU2 TMEM131 DTD1 SAR1B RPL21 NDUFAB1 HAUS2
DDAH2 PCNP ZBTB5 ZNF707 NELFCD LRRC37B ZSWIM4 AGPAT4 DUSP22 SDR39U1 GNA12 ADK SLX4IP FAM220A CDIPT SRR NOAZFP NOC3L PPRC1 GABARAP HSD17B4 SLC5A6 RASAL1 GNB2 NUDT5
ITSN2 FDXR MBD5 SYP PHTF2 SMARCAL1 PRMT5 BASP1 LRRC27 CNOT11 SCNN1G SLC9A8 ZGPAT TLCD3B TCFL5 INTS9 MTRFR PLSCR3 SERGEF PJVK GNAI3 NEU4 RRAGC DEK GPR3
KCNJ11 NAT1 THAP9 STX11 LIN9 SLC67A1 WDR31 NLRC5 PRMT9 TJAP1 TCTN2 PFAS H3-3A NPC1 CCS ABHD4 MCMBP SYTL3 RAG1 ZNF783 NPFF CPSF6 PPP1CC ACADSB ZCCHC8
SEMA4F GRK2 HBP1 ROR1 ALG1 COPB2 TRAJ31 EIF4EBP3 CACNB3 ADAMTS17 TNFAIP1 MAPK11 FEZ1 SPCS1 AK7 ENC1 PRSS56 RBM10 SPG11 ZNF302 ABHD6 CGAS H2BC17 PSMB4 C1orf52
SOCS4 EEPD1 MORN2 ARL6IP1 DRG1 PSD4 POFUT2 ASB1 NDUFB2 RHOBTB3 LPIN2 CBR1 DMXL2 ZWILCH CBFA2T2 LDLRAD4 PPP1R13L KBTBD4 INPP5K MLKL MED30 RALGPS1 LRRC20 SOX12 KRIT1
GRK5 GNG12 TRAJ45 EBF1 VPS26C EHBP1L1 RRAS GIMAP2 TESK1 CNNM2 TRAPPC14 ABCA7 CIB4 NEURL3 VMP1 APEX2 ANKRD52 TTF1 OBSCN-AS1 SAFB FAM168A VPS13D VPS13B PCDHB16 TMEM117
MGLL AGFG2 COPG2 RFTN1 FUT4 ZNF592 LOXHD1 HAVCR2 SUGCT PDE4A C5orf34 LSM14A GAA KIF2C FAM168B TCTN3 GPSM3 TCIRG1 ITGB6 DNAJC24 NANOS3 EDEM3 RNF187 OSBPL11 PNPLA4
GTF3C4 CCDC38 TERF2IP DUSP2 CNOT1 SNRNP35 UBE4B OPTN NAV2 KIF26B ZBTB1 ZNF266 ALOX12B ZEB2 KLHDC4 FOSL1 RBKS CEP55 RIC1 SMPD4 GLG1 KDM4C SCAF11 CARHSP1 PPAT
C2orf42 SETX CRB3 TUBGCP5 TASOR CPTP PDZD7 EXOSC1 CCDC85A LCORL XPNPEP3 B4GALT7 MZT1 ZNF567 PTPRU SPIRE2 PHETA1 HEATR5A SDHA ATP6V1G2 HADHB FAM78A CLN3 ICE1 POLR2C
GATM TMEM156 MIEN1 CYB561D2 POC1B PPP1R37 ARG2 HOOK2 GPATCH3 BANP TMEM92 PCLAF UQCR10 SNX3 MPPE1 LAMP1 LSM1 HNRNPC AKAP8 UTP3 MATN1 FCHO1 OMA1 AURKAIP1 PCDHB11
MC1R PANK3 POLR2K DBF4B ZFP36 ERBB2 NETO2 HNRNPM ZDHHC5 MC5R HLA-DMB FAM199X TAF13 ZNF382 TRAV17 FAM13A TNFRSF1B ACTR1B MRPL44 CORO1A LCN12 INHBA CEACAM7 KIF22 LTB4R
SPATA2 TUFM ZNF395 POC1B-GALNT4 H2AC14 ICAM5 ZUP1 ZFPM1 SGTA BCDIN3D ZNF81 USP15 ZNF778 TOR1AIP2 TREX2 AJM1 OTUD7B DUSP7 DTX1 RPL35 POLR3C LYPD5 DDX18 DKFZp434P228 CASP7
PTPN6 CCDC28B WBP11 NEK3 ARIH2OS ASB4 DIRAS2 SF1 ATMIN CALCA KIAA0930 CTF1 NUCLEOLIN CR2 CLCN3 ACTMAP SPRYD4 ZNF501 ORC1 MLEC ADAMTS6 APMAP ZMPSTE24 CCNI2 SIPA1L1
HSPE1-MOB4 ATP2A3 ATP5MF FAM222B BAG5 PJA2 LAMC3 PKN3 CARMIL2 GRB2 SDK2 PCID2 IGBP1 ZNF438 MAP3K1 MACC1 LRRC43 WDR46 ZNF808 FNDC5 TAF15 PILRA ITGB8 PALM2AKAP2 TMED2
SETDB2 KLF13 EOMES BRWD1 APOBEC3B RMND1 LARP1B USP39 DUSP16 IRF1 MGST3 DDX6 NMRK1 NPY1R EP400 CDCA8 PRSS35 MTMR9 DHRS3 IRF2BP1 DUSP15 HNRNPA1 NPR3 FBXO11 FBXO24
DRAM2 ZNF852 POC5 VPS41 WDR33 TGM5 C2orf76 RHOQ UBE2L6 TRIM39 DRC9 CCDC32 WDR83 MELTF ZNF132 OLFM1 FBXO45 AP3D1 GPR107 MTREX FGFR4 RPAIN ELOVL6 OLA1 BRD9
UBE2Z CASP8 PRNT SDHD TMOD4 TOP2B ZNF775 USH1G ADGRA3 PRRG4 TLE1 PMPCA NGFR PHOSPHO1 DNAJC25-GNG10 FAF2 YIPF4 GPATCH2 ARB2A SDHC ZNF407 CRYZ SEPTIN11 ARFIP1 PPP3R1
H2AC20 ADRM1 PGAP3 JRKL CLCN2 SERPINA7 SSBP1 PTPN1 CRYGS ZNF8 USE1 CLDN1 RECQL5 FAM234B LETM1 DHX40 DHX36 PNRC1 TET3 PIAS3 BIN1 LY86 SP4 LATS2 BUD13
RUNX3 TTC9C CCDC13 GAL3ST4 ATP5F1E CARMIL3 SLC35A4 BAG6 NCAPD2 RPS18 ICAM1 NUDT8 MYLK3 RNF5 DNAJB2 PRRC2B GYS1 NFE2L2 MAN1C1 HMGCS1 DCLK3 RPS5 CAGE1 ETAA1 TEX22
SMAD7 ATP2A2 TRIM41 GTF2H2C SLFN12L ELOVL2 MARCHF3 ZNF585B CWC22 TALDO1 TRAV13-2 LIMD1 HYAL3 ACTR3C DNAJA2 BORCS8 LOX RPS21 PPM1G FUNDC2 UBP1 SLC6A6 CYP2E1 ST3GAL4 PRICKLE3
UBE4A HACE1 SLC25A27 AMER1 RANBP6 ST3GAL2 MUL1 XBP1 GNPAT SLC9A4 ARHGEF12 RSRC2 CLHC1 SGSH AP5B1 UBE2R2 BPGM POLD4 SLC25A39 YWHAQ HERPUD1 CTPS1 SON CD2BP2 TGIF2
QTRT1 COL22A1 TNPO2 ILF3 ERCC6 ZNF318 HSCB NUB1 CC2D2B ZEB1 TMEM131L VRK2 NIPA2 BHLHE41 SETDB1 PORCN IST1 PLEKHN1 GDPD5 STRIP1 SCN2A NME1 IGF1R UTP18 KIAA2012
SF3A3 PLAG1 ARL15 NSRP1 RHOT2 ZNF317 ISY1 GHR HCRTR1 STAT5B HSD17B1 NCKIPSD ARL16 TMEM62 TRIM24 RBM22 MAFG MISP3 SLC39A7 VPS26A DYNLT2 APBA3 TIGD7 NIPAL3 GIN1
NDUFAF4 B3GNT2 DBP PREPL MED13L CTXN2 RINL APPBP2 GSKIP PLK3 API5 LIPC HIBCH ESRP2 ABHD10 SIVA1 C10orf143 NIPSNAP3B CAMK1D STRN4 CCDC149 SLC26A5 ZNF239 SS18 SLC7A7
MAGI1 IKZF3 IGLV4-69 ADGRB3 C1QC PRDM11 ZNF516 ANKZF1 MRPS33 ANKRD13C MEPCE CENPS-CORT PHLPP1 EXOG CENPA GHRL ATG16L1 RNF227 MAP3K12 DECR2 ITPR2 CDS2 SLC25A43 TMEM116 NSMAF
SCAMP5 ADGRG5 XRRA1 AHCTF1 AP2A2 NSMCE3 NLRX1 ASB6 QPCTL CCDC88A CAB39L PLXNB3 RITA1 TRIM69 MGAT5B CCDC124 PCF11 GAB2 ABLIM3 TNFRSF19 CCDC77 PLCB3 MLF2 GSDMB VMA22
UBASH3B CENPQ PGAP4 MRPL30 PCDHB10 IL1R1 RNF34 ALDH1B1 MGAT5 SLC68A1 CCND2 RAI1 TPM3 RPL32 SPAG5 TOP3A RUBCN ZNF197 GAD1 PRPF4 CSNK2B MBLAC1 HDAC8 COX6B1 EFNB2
NOL3 VTI1B CD53 ALKBH6 SPOCD1 STK35 TUBGCP3 NXPE3 PPP1CA TMEM184A COQ10B RAF1 BORCS7-ASMT STX18 ZNF16 PRH1 TEX48 CWC15 RFESD DIO2 NME4 NUDT19 POLR1G USP49 P2RY2
ERGIC3 MLH1 SHPRH DUS1L ACAP3 FNIP1 MT1X TOMM34 HAPSTR1 CCNE1 GSTM4 MZF1 HMBOX1 ABTB1 GTF3C5 HYAL2 CENPP TMX3 SCN4B APOA2 ETS2 DYNC1LI2 ZNF251 PSMA7 VPS11
ERF CUL2 PIAS4 CAPN7 C17orf75 BCOR PLD6 ZNF7 PHB2 SMC2 MED16 PGBD5 EPS15 TMEM263 RAPGEF5 ALDH1A2 ZNF510 NUDT22 KNOP1 RGS22 RGCC HECA COA8 EML5 DOCK6
KLHL22 SRCAP TAFA2 PVRIG FAM161B ALKBH8 SLC7A6 SMS ACAT1 CPSF3 SP1 DLG3 CA8 BRD3 PRPSAP1 COG2 AKAP17A RNF141 SERF2 HDGFL3 TOPBP1 PKMYT1 GORASP1 SERTAD3 COQ7
CREBZF SFT2D2 MICALL1 PALS2 EPN2 ZSCAN32 COQ3 TRDV3 ZNF805 KLHL7 DEPDC1 GAR1 ZNF236 MYRF LRWD1 G2E3 C19orf73 MRPL33 MRPL10 VEGFA INO80 PRDX1 TNFRSF13C GDAP2 TM7SF3
SEMA3G UBQLN2 OSBPL8 LCTL AKR1B15 ATP8B3 NIN LTB4R2 CPOX SEMA4C CBL TCN2 BRI3BP SEZ6L DHX35 MAP3K3 BMS1 ALG6 TRAJ22 LRRC8A ZC3HC1 PKIA CCNI FKTN CACNA1A
RSAD1 PDZD2 ZBTB39 BAIAP2 ZNHIT1 FIMP1 TSEN34 CLK3 SMARCD1 SCIMP FAM81A PCDHGB3 MRM3 PDK1 TRBV13 RAN FGF1 CAPZB INPP5A TAF1D GADD45A GGA3 ZNF599 PRKCE GTPBP1
CBX4 TPGS1 SLC9A7 ZPBP2 MCTP2 TLE6 NBL1 VPS18 CLPB
